Set: ELK4
Species: Homo sapiens
Database: Harmonizome dataset Pathway Commons Protein-Protein Interactions
Description: ELK4, ETS-domain protein (SRF accessory protein 1). This gene is a member of the Ets family of transcription factors and of the ternary complex factor (TCF) subfamily. Proteins of the TCF subfamily form a ternary complex by binding to the the serum response factor and the serum reponse element in the promoter of the c-fos proto-oncogene. The protein encoded by this gene is phosphorylated by the kinases, MAPK1 and MAPK8. Several transcript variants have been described for this gene. [provided by RefSeq, Jul 2008] (NCBI Entrez Gene Database, 2005)
Link: http://www.ncbi.nlm.nih.gov/gene/2005
Set type: interacting protein
Association: protein-protein associations from low-throughput or high-throughput protein-protein interaction data
Measurement: association by data aggregation

Genes (18):
MAPK1 ID3 MAPK7 ELK3 SRF MAPK6 ELK1 MAPK15 MAPK11 BRCA1 ID1 MAPK14 ID2 MAPK3 MAPK8 FOS SIRT7 ELAVL1
